Organism: Rattus norvegicus
Source: Gene Ontology annotations
Aspect: biological process
Evidence codes: ISO sequence orthology

Genes annotated directly (4):
- Nt5e (5' nucleotidase, ecto): involved in, ISO
- Entpd1 (ectonucleoside triphosphate diphosphohydrolase 1): involved in, ISO
- Nudt9 (nudix hydrolase 9): acts upstream of or within, ISO
- Ampd3 (adenosine monophosphate deaminase 3): involved in, ISO

Further genes annotated to more specific terms (67):
AABR07028748.1, AABR07071101.1, AC110981.1, Adpgk, Aldoa, Aldoart2, Aldob, Aldoc, Bcl2l13, Bpgm, Col6a1, Eno1, Eno2, Eno3, Eno4, Enpp1, ENSRNOG00000063421, ENSRNOG00000066746, Fabp1, Fkrp, Foxk1, Foxk2, Galk1, Galt, Gapdh,
Gapdhl10, Gapdhl2, Gapdhl3, Gapdhs, Gck, Gpi, Hk1, Hk2, Hk3, Hkdc1, Hspa12a, Lipa, LOC108352348, LOC120096209, LOC120101714, LOC134480667, LOC134480898, LOC134481589, LOC134483923, LOC246267, Mfsd8, Mir100hgl, Mttp, Pfkfb1, Pfkfb2,
Pfkfb3, Pfkfb4, Pfkl, Pfkm, Pfkp, Pgam1, Pgam2, Pgk1, Pgk1l1, Pgk2, Pklr, Pkm, Pkml1, Tpi1, Tpi1l1, Tpi1l2, Ucp2

GO term: ADP catabolic process
The chemical reactions and pathways resulting in the breakdown of ADP, adenosine 5'-diphosphate.
Identifier: GO:0046032
Synonyms: ADP breakdown; ADP catabolism; ADP degradation
Parent terms: is a purine ribonucleotide catabolic process; is a purine ribonucleoside diphosphate catabolic process; is a ADP metabolic process
Child terms with annotated genes: glycolytic process (67)
